Curated Gene Ontology annotations of one organism
Evidence codes: IDA direct assay

oxidoreductase activity, acting on the CH-OH group of donors, oxygen as acceptor (molecular function, GO:0016899)
- livQ (6'''-hydroxyparomomycin C oxidase): enables, IDA PMID:21689223

antibiotic biosynthetic process (biological process, GO:0017000)
- livQ: involved in, IDA PMID:21689223

Organism: Streptomyces lividus
